# positive regulation of renal water transport

Organism: Rattus norvegicus
Source: Gene Ontology annotations
Aspect: biological process
Evidence codes: IEA electronic annotation; ISO sequence orthology

Any process that activates or increases the frequency, rate or extent of renal water transport.

Genes annotated directly (1):
- Inpp5k (inositol polyphosphate-5-phosphatase K): involved in, IEA; ISO

Identifier: GO:2001153
Parent terms: is a positive regulation of transport; is a positive regulation of multicellular organismal process; is a regulation of renal water transport
Regulates: positively regulates renal water transport
